Gene set: PMC8423434-mmc7.xlsx-KLF4 HENSM-Genes N 2172 KLF4
Species: Homo sapiens
Database: Enrichr library Rummagene transcription factors
Study: PMC8423434
Set type: gene sets mined from supplementary tables of open-access papers
Resource: https://rummagene.com/

Genes (1563):
AADACL4, ABCC2, ABHD12B, ABI1, ACADVL, ACLY, ACOT12, ACOT6, ACOT7, ACOT8, ACTA1, ACTN2, ACTN4, ACTR3B, ADAMTS13, ADAMTS17, ADAMTS6, ADAMTSL1, ADCY9, ADGRA3, ADGRF3, ADGRL2, ADNP, ADORA1, ADSS2,
AFF3, AFF4, AGA, AGRN, AGTPBP1, AGTR1, AHCYL2, AHNAK, AIF1L, AJAP1, AJUBA, AKAP13, AKAP7, AKAP8L, AKIRIN2, AKTIP, ALDH1B1, ALDH1L1, ALG10, ALG10B, ALPG, ALPI, ALPP, ALX4, AMD1,
AMN, AMOTL2, AMPD3, ANAPC4, ANG, ANK1, ANK2, ANKDD1B, ANKRD55, ANKRD7, ANKUB1, ANXA8, ANXA8L1, AOPEP, AP1AR, AP2A1, AP2M1, AP5Z1, APBB2, APOF, AQP7, AQP7B, AQP7P3, AR, ARG1,
ARHGAP15, ARHGAP18, ARHGAP24, ARHGAP8, ARHGEF10L, ARHGEF17, ARHGEF4, ARHGEF5, ARL14EP, ARL6IP1, ARPC5, ARRB1, ARRDC2, ARRDC5, ART1, ARX, ASAP1, ASB12, ASB5, ATF1, ATF5, ATF7IP, ATG10, ATM, ATP11B,
ATP1A3, ATP2A3, ATP5MF, ATP6V1B1, ATXN7, AVPI1, B3GNT7, B4GALNT3, BABAM1, BABAM2, BAMBI, BANK1, BAZ2A, BBS10, BCAM, BCKDHB, BCL9, BICD1, BIN2, BIRC2, BIRC3, BMP2K, BOD1, BOD1L2, BORCS6,
BPHL, BPIFA2, BRD3, BRF1, BRINP1, BTBD3, BTLA, BUB1, CA4, CA5B, CACHD1, CACNA2D2, CACNB2, CALB1, CALD1, CALN1, CAMK1G, CAMKK2, CAPN2, CARTPT, CASP8, CAV2, CBR4, CBX7, CCDC141,
CCDC152, CCDC169, CCDC28A, CCDC80, CCL2, CCL25, CCN1, CCN2, CCND1, CCSER1, CCT8L1P, CCT8L2, CD200, CD38, CD53, CD70, CD82, CD99L2, CDCA7, CDH13, CDH2, CDH4, CDH5, CDH6, CDIN1,
CDK6, CDKL2, CDKL3, CDKL4, CDKN3, CEBPA, CEBPD, CEBPZ, CEBPZOS, CEP112, CEP20, CEP63, CEP85L, CERS4, CES5A, CFAP300, CFAP46, CFAP70, CFAP92, CGNL1, CHCHD4, CHD6, CHFR, CHMP1B, CHMP6,
CHRM3, CHST14, CHURC1, CINP, CITED2, CKMT2, CLCN4, CLCN5, CLDN19, CLEC16A, CLEC18A, CLEC18B, CLEC18C, CLINT1, CLPTM1L, CMIP, CMKLR1, CMKLR2, CNBD2, CNDP2, CNGB3, CNKSR1, CNKSR2, CNN3, CNNM1,
CNTN2, CNTNAP3, CNTNAP3B, CNTNAP3C, COBL, COG3, COL18A1, COL24A1, COL9A3, COLGALT1, COQ2, CORO1C, COX6C, CP, CPA6, CPLANE1, CPNE8, CPPED1, CREB3L2, CREB5, CRTAP, CRYBA4, CSAD, CSE1L, CSF2RA,
CSH1, CSH2, CSHL1, CSMD1, CSMD3, CSNK2A1, CSNK2A3, CST5, CSTF2T, CTAG1A, CTAG1B, CTBP2, CTDSP2, CTNNA2, CTNNB1, CTNND1, CTSO, CTTNBP2NL, CUL1, CUX1, CXCL14, CXXC4, CYP26B1, CYREN, CYRIA,
CYTH3, DAB2IP, DAG1, DAGLB, DAO, DAPK1, DCAF4, DCAF4L1, DCAF4L2, DCLK1, DCPS, DCST2, DCSTAMP, DCTD, DCTN6, DDX18, DDX19A, DDX23, DEFB107A, DEFB107B, DEFB109B, DEFB115, DEFB4A, DEFB4B, DEGS1,
DEK, DENND1B, DET1, DEUP1, DGKH, DGLUCY, DHFR, DHFR2, DHX36, DIABLO, DIXDC1, DLC1, DLEC1, DLG2, DLGAP3, DLL3, DLX2, DLX4, DMD, DMRT2, DNAH10, DNAH5, DNAJB12, DNAJB5, DNER,
DOCK10, DOT1L, DPM1, DPP10, DPPA2, DPPA3, DPY19L4, DSCAM, DSEL, DSP, DTWD1, DUSP16, DUSP23, DUSP4, DYNC1H1, EAPP, EDA2R, EDARADD, EDIL3, EEF1A1, EEF1A1P5, EEF1E1, EFNA1, EFNA5, EFNB1,
EFR3A, EHBP1, EIF2B2, EIF3E, EIF4E, EIF4H, ELF3, ELOA, ELOVL5, ELOVL7, EMB, EMILIN3, EML6, EMP3, ENAH, ENO1, ENPEP, ENPP6, ENSA, EPB41L5, EPC2, EPHA2, EPHA3, EPHA5, EPHA7,
EPS15L1, ERBIN, ERCC2, ERCC6L, ESRP2, ESRRG, ETAA1, ETFBKMT, ETV3L, ETV4, EXT1, F3, FA2H, FABP2, FAM107A, FAM114A2, FAM131B, FAM177A1, FAM186B, FAM20A, FAM222B, FAM241A, FAM25A, FAM25C, FAM25G,
FAM90A1, FAM90A10, FAM90A12, FAM90A13, FAM90A14, FAM90A15, FAM90A16, FAM90A17, FAM90A18, FAM90A19, FAM90A20, FAM90A22, FAM90A23, FAM90A24, FAM90A26, FAM90A27P, FAM90A2P, FAM90A5, FAM90A7, FAM90A8, FAM90A9, FASLG, FAT2, FBP1, FBXL17,
FBXO32, FBXO4, FBXO7, FBXW10, FBXW10B, FBXW11, FEZ2, FGD1, FGF1, FGF2, FGF7, FGFR2, FGFR3, FHOD1, FIBIN, FLNA, FLRT1, FLVCR2, FOLR1, FOXA1, FOXD4, FOXD4L1, FOXD4L3, FOXD4L4, FOXD4L5,
FOXD4L6, FOXI3, FOXK1, FOXK2, FOXN2, FRAT2, FRG2, FRG2B, FRG2C, FRMD3, FRMD4A, FRMPD4, FRY, FSTL4, FXYD2, FXYD5, FYB2, FZD4, FZD5, G6PC1, GAB2, GAB4, GADD45B, GADD45G, GAL,
GALNT11, GALNT13, GALNT3, GALNT7, GAN, GAP43, GARIN1A, GAS2L1, GAS7, GATAD2A, GBE1, GCNT2, GCOM1, GCSAM, GDF6, GDPD1, GFPT1, GFPT2, GGA3, GGH, GH1, GH2, GIMAP7, GINS1, GIPC1,
GJA1, GLIS2, GLMN, GLRX2, GMDS, GML, GMPR, GNA14, GNAL, GNB1, GNB1L, GNG10, GPAT3, GPD2, GPR19, GPT2, GPX1, GPX8, GRAP, GRAPL, GRB14, GREB1L, GRHL2, GRIA1, GRIA3,
GRID2, GRIP1, GRN, GRSF1, GRXCR1, GSDME, GSE1, GSG1, GSTA1, GSTA2, GSTA3, GSTA5, GTF3A, GTF3C2, GTPBP2, GUCA1B, GUCY2C, HAAO, HAPSTR1, HDAC2, HDLBP, HECTD1, HELZ, HEPH, HEXIM2,
HFM1, HGSNAT, HHLA1, HIC2, HIF3A, HK1, HMCN1, HMGA1, HMGA2, HMOX1, HNRNPA3, HNRNPL, HPF1, HS3ST2, HS3ST5, HS6ST1, HSFY1, HSFY2, HSPA4L, HSPBAP1, HTR2C, HTR7, HYCC1, ICE1, ICOS,
IER2, IER3IP1, IFFO2, IFNE, IFT88, IGF2BP1, IGFBP7, IGSF23, IKZF2, IL15, IL34, IL7, INIP, INPP5A, INPP5F, INSYN2B, IQCF1, IQCF6, IQCJ-SCHIP1, IQGAP2, IQGAP3, IRAK1BP1, IREB2, IRF2BP2, IRX1,
ITGAE, ITGAL, ITGAM, ITIH5, IZUMO3, JDP2, JMJD1C, JPH2, JRKL, JUP, KANK3, KAT14, KCMF1, KCNB1, KCND3, KCNG1, KCNJ3, KCNMA1, KCNRG, KCNS2, KCTD11, KCTD3, KDM2B, KDM4A, KHDRBS3,
KIF13A, KIF20A, KIF26A, KIF2B, KIF5B, KIRREL1, KLC2, KLF11, KLF12, KLF4, KLF5, KLF9, KLHL18, KLHL4, KLRB1, KLRD1, KLRG2, KPNA2, KRT15, KRTCAP3, L1TD1, LAMA2, LAMA5, LAMC1, LAMC2,
LARGE1, LATS2, LCLAT1, LCOR, LDB2, LDLRAD1, LDLRAD4, LGR4, LHFPL1, LHFPL6, LHX4, LIF, LIMCH1, LIMD1, LIN28A, LIPH, LMNB1, LMOD1, LMX1A, LMX1B, LPCAT3, LRATD2, LRBA, LRCH1, LRFN5,
LRIG3, LRP1, LRP6, LRRC15, LRRC37A, LRRC37A2, LRRC37A3, LRRC37B, LRTM1, LUZP2, LVRN, LYRM9, LYZL1, LYZL2, MAB21L2, MAD1L1, MAGEB16, MAGEC2, MAGEE1, MAGI3, MAMDC2, MANF, MAP2, MAP3K7, MAPK15,
MARK1, MBL2, MBP, MCL1, MCTP1, MDFIC, MDGA2, MDH1, MDM4, ME1, MED13L, MED18, MEF2D, MEI4, MEIS3, MEIS3P1, MEIS3P2, MELK, MESD, METTL4, MGAT4C, MGLL, MGMT, MICA, MICB,
MICU2, MINDY3, MKI67, MKRN1, MKRN4P, MMADHC, MMP16, MMP17, MMP20, MMP23B, MN1, MNMIP1, MOG, MORN4, MPHOSPH10, MPHOSPH6, MRC2, MRGPRX2, MRGPRX3, MRPL20, MRPL45, MRPS27, MRS2, MRTFA, MSANTD3-TMEFF1,
MSANTD4, MT1X, MT2A, MTA3, MTCL1, MTERF1, MTG2, MTHFS, MTMR3, MTSS2, MTTP, MX1, MX2, MYCL, MYCLP1, MYH13, MYL10, MYL12A, MYL12B, MYL7, MYO1B, MYO1D, MYO1F, MYO5B, MYO5C,
MYOF, MYOT, MYRFL, MYZAP, NAA35, NAGK, NAP1L3, NBEA, NCF1, NCF1B, NCF1C, NCK2, NCOA2, NCOA3, NCOR2, NDRG1, NDST3, NDUFAB1, NEK1, NEXN, NFE2L3, NFKB2, NFKBIA, NFKBIZ, NFRKB,
NFYC, NHSL2, NHSL3, NIBAN2, NINJ2, NKAIN1, NKX1-2, NLRP10, NLRP12, NMBR, NMNAT2, NMNAT3, NMT2, NODAL, NOP53, NOTCH2, NPAS4, NPEPPS, NPFFR2, NPSR1, NPVF, NPY, NR4A1, NR4A3, NRBF2,
NRBP2, NRCAM, NRG1, NRG4, NRM, NRN1, NRXN3, NSD1, NSFL1C, NT5C2, NT5DC1, NTF3, NTN4, NTS, NUAK1, NUAK2, NUDT12, NUP205, NUP35, NUP93, NVL, NXN, NXPH2, OC90, OGDH,
OLFML3, ONECUT1, ONECUT2, OPCML, OPTC, OR10A6, OR10C1, OR10K2, OR1J2, OR1J4, OR2A1, OR2A42, OR2Z1, OR56B4, OR5K3, OR5M8, OR6C3, OR9K2, ORMDL2, OSBP, OSTF1, OTOL1, OTP, OTUD1, P4HA1,
PABPC5, PACRG, PACS2, PACSIN2, PAK4, PALD1, PAOX, PAPSS2, PAQR4, PARD3, PARD3B, PARD6B, PARK7, PARP11, PARP16, PARP4, PARVB, PASD1, PBX4, PCARE, PCDH11X, PCDH11Y, PCGF3, PCLO, PCSK9,
PDCD1LG2, PDCD2, PDE11A, PDE4DIP, PDGFA, PDGFC, PDHA1, PDHB, PDLIM2, PDPK1, PDPK2P, PDPR, PDS5A, PEPD, PER1, PFKFB3, PGM2, PHF20, PHF21B, PHLDB1, PHLPP1, PIAS1, PIK3AP1, PIK3C2A, PIK3C2G,
PIK3CB, PIK3CG, PIM1, PIN4, PINK1, PIPOX, PITPNM2, PIWIL4, PKIB, PKP2, PKP4, PLBD2, PLCB4, PLCG2, PLCL2, PLCXD1, PLEKHG3, PLEKHM2, PLIN3, PLOD2, PLPP1, PLPP7, PLPPR1, PLPPR3, PLS3,
PLXDC2, PNISR, PNOC, POC1A, PODXL, POLD1, POLR2D, POLR2M, POM121, POM121B, POM121C, POMT2, POU2F1, POU5F1, POU5F1B, PPARD, PPARGC1A, PPIC, PPM1B, PPP1R14C, PPP1R15A, PPP1R2, PPP1R21, PPP1R2B, PPP1R2P1,
PPP2R3A, PPP2R3B, PPP2R5A, PPTC7, PRAG1, PRB1, PRB2, PRB3, PRB4, PRDX1, PREX1, PRH1, PRH2, PRKAA1, PRKACB, PRKCB, PRKCI, PRODH, PROK2, PROS1, PRPH, PRPS1, PRR16, PRR5L, PRRC2B,
PRSS12, PRSS38, PSD3, PSEN2, PSMB4, PSMB9, PTAR1, PTBP1, PTBP3, PTCH1, PTGR3, PTPMT1, PTPN1, PTPN14, PTPRD, PTPRQ, PTPRU, PUF60, PUM1, PURG, PWP1, PWWP2B, PXN, PZP, QKI,
RAB11FIP2, RAB15, RAB20, RAB30, RAB32, RAB35, RAB3A, RAB3B, RAB5A, RAD23B, RAD54B, RAD54L2, RAE1, RAI14, RALYL, RANBP17, RANBP3L, RAP1GAP2, RAPGEF2, RASAL2, RASEF, RASGEF1A, RASGRF2, RASL11B, RASSF1,
RASSF6, RBBP5, RBCK1, RBFOX2, RBM19, RBM20, RBMS1, RCBTB1, RCN3, RCOR1, REL, RERE, RESF1, REST, RFK, RFLNA, RFPL4B, RFX3, RGS2, RGS5, RHOC, RHOU, RICTOR, RIF1, RIN2,
RIOK3, RIPOR3, RMP64, RNASE12, RND3, RNF217, ROBO1, ROBO2, ROR1, RORA, RPE, RPE65, RPEL1, RPL31, RPRD2, RPRM, RPS16, RPS24, RPS3, RPTOR, RREB1, RSF1, RSPH9, RSPO2, RSPO3,
RSRC2, RTP1, RUFY1, RUNX1, RUNX1T1, RUSC2, RUVBL1, RYBP, S100A14, SAA1, SAA2, SACK1B, SACK1H, SACM1L, SAE1, SALL3, SAMD4A, SASH1, SAXO6, SBF2, SCAMP4, SCAND1, SCGB3A2, SCN11A, SDE2,
SDF2L1, SDK1, SEC22B, SEC23A, SEC63, SELENOK, SEMA3E, SEMA6D, SENP2, SENP5, SEPHS1, SEPHS2, SERINC1, SERINC5, SERPINE1, SERPINF1, SERTAD1, SERTM2, SESN3, SET, SETD3, SETSIP, SEZ6L, SFSWAP, SGK1,
SGSM2, SH2D4A, SH3BP4, SH3BP5, SH3GL1, SH3KBP1, SHC1, SHCBP1L, SHISA9, SHLD2, SHROOM3, SIAH1, SIGLEC15, SINHCAF, SIPA1L2, SIPA1L3, SKA2, SLC12A5, SLC14A1, SLC16A7, SLC16A8, SLC19A3, SLC20A2, SLC22A16, SLC24A2,
SLC25A17, SLC25A25, SLC25A44, SLC25A51, SLC25A52, SLC29A2, SLC2A1, SLC2A10, SLC2A14, SLC2A3, SLC35A1, SLC35A3, SLC35F3, SLC35F6, SLC36A1, SLC39A1, SLC39A10, SLC41A2, SLC44A1, SLC44A5, SLC45A3, SLC45A4, SLC47A1, SLC47A2, SLC4A7,
SLC4A8, SLC6A15, SLC6A6, SLC7A14, SLC7A5, SLC7A8, SLCO1B1, SLCO1B3, SLCO1B7, SLFN12, SLFN12L, SLITRK1, SLITRK2, SLX4IP, SMAD1, SMAD2, SMAD4, SMARCA1, SMARCA2, SMARCC2, SMCO4, SMIM10L1, SMIM30, SMLR1, SMN1,
SMN2, SMOC2, SMPDL3A, SMYD2, SMYD3, SNAP47, SNAPC3, SNCG, SNRPC, SNRPN, SNURF, SNX18, SNX27, SNX31, SNX9, SOBP, SORCS1, SORL1, SORT1, SOWAHC, SOX14, SOX5, SP7, SPAG7, SPATA6,
SPATC1, SPATS1, SPDYE4, SPESP1, SPINT2, SPOCK3, SPP1, SPPL2C, SPRY2, SPRY3, SPSB4, SPTBN4, SPTLC1, SRC, SRCIN1, SRRM3, SRSF5, SSBP3, SSTR1, ST3GAL1, ST3GAL4, ST3GAL5, ST6GAL1, ST8SIA4, STAM,
STAT2, STC1, STMN1, STMN2, STOM, STPG4, STRA8, STRBP, STUM, STX2, STX7, SUCO, SULF1, SULT2B1, SURF4, SUSD2, SUSD3, SVIL, SYBU, SYDE1, SYNE1, SYNPO, SYT1, SYT17, TACC2,
TAF1C, TAFA2, TAGLN2, TANGO6, TBC1D14, TBC1D19, TBC1D23, TBC1D30, TCEA1, TCP11, TEAD1, TEAD4, TECTA, TENM2, TENT5B, TET1, TET2, TEX13C, TEX44, TFPI, TGIF2LX, TGIF2LY, THEMIS, TIGD4, TIMM23,
TIMM23B, TIMP1, TINCR, TJP1, TJP2, TLCD4, TLK2, TLR4, TLR5, TM4SF19, TMC7, TMCC1, TMCC3, TMEFF1, TMEFF2, TMEM114, TMEM160, TMEM161B, TMEM17, TMEM192, TMEM200A, TMEM200B, TMEM222, TMEM263, TMEM38B,
TMEM64, TMPRSS11B, TMPRSS11E, TMSB4X, TMTC1, TMTC2, TNFAIP1, TNFSF18, TNIK, TNK2, TNKS, TNNT2, TNS1, TNS2, TNS3, TOX, TPBGL, TPM1, TPO, TPTE, TPTE2, TRAF4, TRAF5, TRAK1, TRARG1,
TRHDE, TRIB1, TRIB2, TRIM2, TRIM25, TRIM29, TRIM37, TRIM43, TRIM43B, TRIM49, TRIM49B, TRIM49C, TRIM49D1, TRIM49D2, TRIM51, TRIM51G, TRIM64, TRIM64B, TRIM64C, TRIM71, TRIM72, TRIM77, TRIML1, TRIML2, TRIP6,
TRMT44, TRNP1, TRPC6, TRPM3, TRPM6, TRPS1, TRUB2, TSACC, TSLIG1, TSPAN18, TSPAN4, TSPYL5, TTBK2, TTC34, TTC36, TTC8, TTC9C, TUBA3C, TUBA3D, TUBA8, TUBB2A, TUBB3, TULP4, TUNAR, TUT7,
TXK, TXLNG, TXNL1, TXNRD1, TYK2, TYRO3, TYRP1, TYSND1, UACA, UBASH3B, UBE2C, UBE2H, UBE3A, UBR1, UBR4, UGCG, UGGT2, UGP2, UGT1A3, UGT1A4, UGT1A5, UNC13A, UNC93A, UQCRC2, UQCRH,
UQCRHL, URI1, USE1, USP17L1, USP17L10, USP17L11, USP17L12, USP17L13, USP17L15, USP17L17, USP17L18, USP17L19, USP17L2, USP17L20, USP17L21, USP17L22, USP17L24, USP17L25, USP17L26, USP17L27, USP17L28, USP17L29, USP17L3, USP17L30, USP17L4,
USP17L5, USP17L6P, USP17L7, USP17L8, USP28, USP43, VAMP7, VASH2, VAV2, VCAN, VCF1, VEPH1, VGLL4, VIPR2, VRK1, VRK2, WASF2, WASHC2A, WASHC2C, WDHD1, WDPCP, WDR18, WDR5, WDR72, WIPF3,
WNK1, WNT3, WNT7A, WNT9A, WSCD1, WTIP, WWC1, WWOX, XK, XRCC2, YAE1, YPEL2, ZBTB16, ZBTB2, ZBTB8B, ZC3H12B, ZDHHC15, ZFAND4, ZFP14, ZFP3, ZFP30, ZG16, ZMIZ1, ZMYND8, ZNF106,
ZNF117, ZNF148, ZNF18, ZNF184, ZNF185, ZNF292, ZNF322, ZNF334, ZNF407, ZNF445, ZNF48, ZNF486, ZNF490, ZNF506, ZNF536, ZNF595, ZNF607, ZNF608, ZNF664, ZNF679, ZNF696, ZNF708, ZNF716, ZNF718, ZNF722,
ZNF726, ZNF728, ZNF732, ZNF735, ZNF827, ZNF878, ZNF880, ZNF90, ZNG1A, ZNG1B, ZNG1C, ZNG1E, ZNG1F
